Set: TG(22:0/15:0/20:3n6)
Species: Homo sapiens
Database: Harmonizome dataset HMDB Metabolites of Enzymes
Link: http://www.hmdb.ca/metabolites/HMDB46294
Set type: metabolite
Association: protein-metabolite associations by manual literature curation
Measurement: association by literature curation

Genes (34):
APOA1, APOA4, APOA5, APOB, APOC3, APOE, CD36, CEL, CES1, CETP, CPT1A, CPT1B, CPT2, DGAT1, DGAT2, LIPA, LIPC, LIPE, LIPF, LIPG, LPL, MGLL, MOGAT1, MOGAT2, MOGAT3,
MTTP, P4HB, PLB1, PNLIP, PNLIPRP1, PNLIPRP2, PNPLA3, PNPLA4, SLC27A1
